DNA clamp unloader activity
Xenopus tropicalis, Gene Ontology annotations

Facilitating the opening of the ring structure of the PCNA complex, or any of the related sliding clamp complexes, and their removal from the DNA duplex, driven by ATP hydrolysis.

Identifier: GO:0061860
Synonyms: DNA clamp unloading activity
Parent terms: is a ATP-dependent activity, acting on DNA
Aspect: molecular function
Evidence codes: IBA biological aspect of ancestor

Genes annotated directly (2):
- atad5 (ATPase family, AAA domain containing 5): enables, IBA
- rfc1 (replication factor C subunit 1): enables, IBA
